Organism: Homo sapiens
Source: TFLink, small- and large-scale evidence

Targets (1):
- TXNIP (thioredoxin interacting protein)

Transcription factor: HDAC10 (histone deacetylase 10)
